Organism: Homo sapiens
Source: Harmonizome dataset Pathway Commons Protein-Protein Interactions
Set type: interacting protein
Association: protein-protein associations from low-throughput or high-throughput protein-protein interaction data
Measurement: association by data aggregation

Genes (1):
ZDHHC17

Set: FUT2
fucosyltransferase 2 (secretor status included). The protein encoded by this gene is a Golgi stack membrane protein that is involved in the creation of a precursor of the H antigen, which is required for the final step in the soluble A and B antigen synthesis pathway. This gene is one of two encoding the galactoside 2-L-fucosyltransferase enzyme. Two transcript variants encoding the same protein have been found for this gene. [provided by RefSeq, Jul 2008] (NCBI Entrez Gene Database, 2524)
Link: http://www.ncbi.nlm.nih.gov/gene/2524
